microRNA set: Nup98
Species: Mus musculus
Database: miEAA, miRTarBase mature

microRNAs (1):
- mmu-miR-181a-5p
